GO term: fatty acid transport
Species: Bos taurus
Database: Gene Ontology annotations
Description: The directed movement of fatty acids into, out of or within a cell, or between cells, by means of some agent such as a transporter or pore. Fatty acids are aliphatic monocarboxylic acids liberated from naturally occurring fats and oils by hydrolysis.
Identifier: GO:0015908
Parent terms: is a lipid transport; is a monocarboxylic acid transport
Child terms with annotated genes: medium-chain fatty acid transport (1); prostaglandin transport (11); long-chain fatty acid transport (42); short-chain fatty acid transport (1); fatty acid transmembrane transport (8)
Aspect: biological process
Evidence codes: IBA biological aspect of ancestor; IEA electronic annotation

Genes annotated directly: involved in, IEA (5):
PPARD, SLC27A3, LYN, MFSD2A, SLC43A3

Genes annotated directly: involved in, IBA (13):
- CRABP1 (cellular retinoic acid binding protein 1)
- CRABP2 (cellular retinoic acid binding protein 2)
- FABP1 (fatty acid binding protein 1)
- FABP12 (fatty acid binding protein 12)
- FABP2 (fatty acid binding protein 2)
- FABP4 (fatty acid binding protein 4, adipocyte)
- FABP5 (fatty acid binding protein 5)
- FABP6 (fatty acid binding protein 6)
- FABP7 (fatty acid binding protein 7)
- LOC101906939 (retinol-binding protein 1)
- PMP2 (peripheral myelin protein 2)
- RBP1 (retinol binding protein 1)
- RBP5 (retinol binding protein 5)

Further genes annotated to more specific terms (51):
- CASP6 (caspase 6)
- PLA2G2D4 (calcium-dependent phospholipase A2 PLA2G2D4)
- OC90 (otoconin 90)
- ABCD4 (ATP binding cassette subfamily D member 4)
- APOE (apolipoprotein E)
- PROCA1 (protein interacting with cyclin A1)
- SPX (spexin hormone)
- DRD4 (dopamine receptor D4)
- CD36 (CD36 molecule (CD36 blood group))
- SLC22A6 (solute carrier family 22 member 6)
- FABP9 (fatty acid binding protein 9)
- LOC518526 (CD36 molecule (thrombospondin receptor))
- RPS6KB1 (ribosomal protein S6 kinase B1)
- LOC615045 (phospholipase A2, membrane associated)
- PLA2G2F (phospholipase A2 group IIF)
- SLCO3A1 (solute carrier organic anion transporter family member 3A1)
- DRD3 (dopamine receptor D3)
- SLC22A8 (solute carrier family 22 member 8)
- SLCO4A1 (solute carrier organic anion transporter family member 4A1)
- SLC22A11 (solute carrier family 22 member 11)
- PLA2G2C (phospholipase A2 group IIC)
- ABCD1 (ATP binding cassette subfamily D member 1)
- SLCO2A1 (solute carrier organic anion transporter family member 2A1)
- LEP (leptin)
- ABCD3 (ATP binding cassette subfamily D member 3)
- SLC2A1 (solute carrier family 2 member 1)
- LOC507201 (phospholipase A2, group IIA (platelets, synovial fluid))
- LOC613966 (group 10 secretory phospholipase A2)
- LOC132345588 (fatty acid-binding protein, heart-like)
- UCP2 (uncoupling protein 2)
- SLC27A1 (solute carrier family 27 member 1)
- CPT1B (carnitine palmitoyltransferase 1B)
- FABP3 (fatty acid binding protein 3)
- SLC22A2 (solute carrier family 22 member 2)
- LOC521383 (phospholipase A2, group IIA (platelets, synovial fluid))
- ACE (angiotensin I converting enzyme)
- DRD2 (dopamine receptor D2)
- SLC22A9 (solute carrier family 22 (organic anion transporter), member 9)
- PLA2G2E (phospholipase A2 group IIE)
- NOS2 (nitric oxide synthase 2)
- SLC22A1 (solute carrier family 22 member 1)
- SLC27A2 (solute carrier family 27 member 2)
- ABCD2 (ATP binding cassette subfamily D member 2)
- PLA2G2D3 (calcium-dependent phospholipase A2 PLA2G2D3)
- PLA2G12B (phospholipase A2 group XIIB)
- CPT2 (carnitine palmitoyltransferase 2)
- PLA2G5 (phospholipase A2 group V)
- SLC22A7 (solute carrier family 22 member 7)
- LOC112443425 (group IID secretory phospholipase A2-like)
- PLA2G3 (phospholipase A2 group III)
- PLA2G1B (phospholipase A2 group IB)
